Organism: Xenopus tropicalis
Source: Gene Ontology annotations
Aspect: molecular function
Evidence codes: IBA biological aspect of ancestor; IEA electronic annotation

Genes annotated directly (1):
- pfas: enables, IEA; IBA

GO term: phosphoribosylformylglycinamidine synthase activity
Catalysis of the reaction: N(2)-formyl-N(1)-(5-phospho-D-ribosyl)glycinamide + L-glutamine + ATP + H2O = 2-(formamido)-N(1)-(5-phospho-D-ribosyl)acetamidine + L-glutamate + ADP + 2 H+ + phosphate.
Identifier: GO:0004642
Parent terms: is a carbon-nitrogen ligase activity, with glutamine as amido-N-donor
